# abnormal cerebellum posterior lobe morphology

Organism: Mus musculus (genes given as human orthologs)
Source: Harmonizome dataset MPO Gene-Phenotype Associations
Set type: phenotype
Association: gene-phenotype associations from phenotyping studies of knockout mice
Measurement: association by various assays depending on phenotype

any structural anomaly of the region of the cerebellum that is posterior to the primary fissure and anterior to the posteriolateral fissure (Mammalian Phenotype Ontology, MP_0009962)

Genes (7):
ARCN1, EN1, EN2, GABRB3, LMX1A, MSX2, NPC1

Link: http://www.informatics.jax.org/searches/Phat.cgi?id=MP:0009962
